Curated Gene Ontology annotations of one organism
Evidence codes: ISS sequence or structural similarity

extracellular region (cellular component, GO:0005576)
- APOC1 (Apolipoprotein C-I): located in, ISS

mitochondrial inner membrane (cellular component, GO:0005743)
- MT-CYB (Cytochrome b): located in, ISS

Organism: Cynopterus brachyotis
